Organism: Homo sapiens
Source: miEAA, NPInter precursor

microRNAs (1):
hsa-mir-421

microRNA set: NONHSAG047547
